Organism: Homo sapiens
Source: miEAA, miRWalk GO mature

microRNAs (20):
- hsa-let-7b-5p
- hsa-miR-1-3p
- hsa-miR-100-5p
- hsa-miR-101-3p
- hsa-miR-103a-3p
- hsa-miR-106a-5p
- hsa-miR-155-5p
- hsa-miR-16-5p
- hsa-miR-17-5p
- hsa-miR-18a-3p
- hsa-miR-23a-3p
- hsa-miR-26b-5p
- hsa-miR-30a-5p
- hsa-miR-30b-5p
- hsa-miR-324-5p
- hsa-miR-331-3p
- hsa-miR-484
- hsa-miR-589-3p
- hsa-miR-744-5p
- hsa-miR-92b-3p

microRNA set: GO0031702 type 1 angiotensin receptor binding
